# MP:0000530 abnormal kidney blood vessel morphology

Organism: Mus musculus
Source: Enrichr library MGI Mammalian Phenotype 2017
Set type: genes associated with a phenotype

Genes (13):
Abcc6, Ace, Agt, Agtr1a, Ahr, Bcl2, Foxc1, Mgp, Pdgfrb, Plekhg5, Rgs2, Vegfa, Wt1
